Organism: Homo sapiens
Source: ChEA3 tissue library, lung
Content: genes co-expressed with the factor in samples of this tissue

Co-expressed genes (300):
FIMP1, RP11-467I20.3, DNAJC8P1, SNTG1, CAMK2A, ACCS, FBXL12, RAB6D, TEKT3, ART4, ADAM3A, RPL31P11, RPSAP26, ZC3H15, GTPBP8, RASGRF2, CHCHD2P6, AP000281.1, RP11-254G11.1, RP11-367E12.4, THTPA, RP9, P4HA3, CTC-543D15.1, SH2D4A,
NENF, RP11-302I18.1, MTMR1, PCMTD1, FAM221B, RAD51, C2orf76, CCT6B, CSNK2A1, RPP14, MINAR2, SEPTIN9, CTB-50L17.14, DMAC2, DMBX1, CUL2, PTGDR2, RMND5B, NUDT22, AVEN, FAABTP, AIDA, SIX1, GUSBP2, D2HGDH,
HOXA4, HOXB7, DENND5B, CAPN10, RP5-1099D15.1, C22orf46P, NOA1, RP11-561B11.2, COX15, RP11-597G23.1, BOK, CARM1LP, TRMT10B, HACD1, TSTD2, RPUSD3, NDST3, SEPSECS, MOG, SMIM10, AC000095.12, AREL1, SPIRE2, MRPL20, ETFDH,
AAMDC, TUFM, RP11-64B16.2, NPAS2, PRND, POU5F2, TMEM14B, DZANK1, TUSC1, BRAP, PGAM5, SOCS5, RPL10P3, NSA2, CDH15, SUDS3, RPL10AP6, ANKRD19P, WSCD2, PGAM1, TAF7L, PHKG2, BASP1, PPP1R37, RPL21P119,
NLN, EPN1, PHLDB3, SLC12A8, FKBP2, GFER, GRM6, FAH, MARK4, TYW2, TPRKB, PEX14, JMJD8, MRPL48, HMGXB4, ANKS3, RCOR1, HSPA4L, MOCOS, RP11-290O12.1, METAP1D, CAMK1, WIZ, KIZ, EIF5AL1,
SNAPC1, TNPO2, NRIP2, NME4, KLC3, C11orf68, ITGA1, TRNT1, RHEX, SSU72, SOX6, PTCD1, GTPBP4, FLG2, CHERP, TXN2, PAK4, TRAF3, SMARCA4, FUZ, TRMT2A, TEN1-CDK3, DDRGK1, ATXN10, CISD3,
MATCAP1, PCDHB16, TMEM97, CEP44, PRMT6, POMGNT1, ELP5, SYNGR1, CHFR, ZNF765, ADCY2, EML5, LINC03042, MTCP1, TEDDM1, GNB1L, STAU1, SLC25A24, RNF215, RP11-475C16.1, RRP36, ANKS6, ZNF865, RP11-586D19.1, GAPDHP72,
SPATA2, RP13-585F24.1, PPM1F, SHKBP1, TRIM69, AKAP5, DYNLL2, TRAPPC2L, MUM1, ZNF764, TWIST1, SNRPB2, RABEP2, SPACA6, METAP2, C11orf24, MBOAT7, KCTD18, TIMM44, HSD17B10, RP11-44D5.1, CDT1, PSME4, CCDC137, RPS13P2,
BRD4, SMIM15, FTSJ1, UBL4A, DRG1, ZNF787, TFAP2A, THY1, SCAF1, DHRS4, DNAAF10, HINT1, ARL17B, MGAT5B, RSPH3, TRIM32, CRTC1, RTN4, ATPAF2, TKFC, PDP2, SOX12, MED25, ARID3A, ARMC1,
FBXO44, PDHX, UBA52, WNT7B, SLC41A3, CDK16, HOMEZ, RP11-229P13.2, BCL9L, SPC24, MDH2, MED18, HDLBP, PRMT1, DARS1, RP11-157G21.2, SNX7, AUNIP, C8orf82, HSD11B1L, MUC12, AK7, VGLL1, GTF3C2, ZNF630,
CASP16P, BMP1, SLC2A4RG, CKAP4, MGAT4B, CREB3L1, MRPS21, PLEKHA3, TRPM3, RP11-153I24.5, CCNYL1, U2AF2, NAT14, PANX2, CROCCP3, SNRNP25, GATAD2A, ZNF689, METRN, SLC25A10, TSEN34, VARS2, TPRN, ZBTB7A, LIMK1,
CTXN1, GIPC1, FAM216A, FBXL19, FZD2, RNASEK-C17orf49, NSDHL, EIF2S2P4, MPV17L2, REEP2, NAA10, TMEM184B, RP5-878I13.2, FAM89B, PHLDA3, IGDCC3, NR2F6, PDAP1, PLIN3, PAQR7, GJD3, INSYN1, NME2, REPIN1, PPIF

Transcription factor: ZNF579 (zinc finger protein 579)
